Disease: glomerulosclerosis
Species: Rattus norvegicus
Database: Alliance of Genome Resources disease annotations
Description: A glomerulonephritis that is characterized by hardening of the glomerulus in the kidney.
Identifier: DOID:0050851
Parent terms: is a renal fibrosis; is a glomerulonephritis
Child terms with annotated genes: focal segmental glomerulosclerosis (51)
Evidence codes: IDA direct assay; IEA electronic annotation; IEP expression pattern; IMP mutant phenotype

Associated genes (17):
- Inf2 (inverted formin 2): implicated via orthology, IEA based on inf2 (Dre)
- Shc1 (SHC adaptor protein 1): implicated, IMP PMID:27270176; IMP (Shc1<em4Mcwi>) PMID:27270176
- Rnls (renalase, FAD-dependent amine oxidase): marker, IEP PMID:24022426
- Hbegf (heparin-binding EGF-like growth factor): implicated via orthology, IEA based on HBEGF (Hsa)
- Mmp1 (matrix metallopeptidase 1): implicated, IDA PMID:20406136 | marker, IEP PMID:21275176
- Apoe (apolipoprotein E): implicated, IDA PMID:21907828 | marker, IEP PMID:22207560
- Pparg (peroxisome proliferator-activated receptor gamma): implicated, IDA PMID:11318962
- Il1b (interleukin 1 beta): implicated, IDA PMID:19948880
- Ace (angiotensin I converting enzyme): implicated, IMP PMID:21718676
- Serpine1 (serpin family E member 1): marker, IEP PMID:27129290 | implicated, IDA PMID:26999660
- Mmp9 (matrix metallopeptidase 9): implicated, IDA PMID:20406136 | marker, IEP PMID:9300240
- Agtr1a (angiotensin II receptor, type 1a): marker, IEP PMID:12495295
- Spp1 (secreted phosphoprotein 1): marker, IEP PMID:12675855
- Pla2g7 (phospholipase A2 group VII): implicated via orthology, IEA based on PLA2G7 (Hsa)
- Rgs2 (regulator of G-protein signaling 2): marker, IEP PMID:26606876
- Agtr2 (angiotensin II receptor, type 2): implicated, IMP PMID:20042458 | marker, IEP PMID:12495295
- Plekha7 (pleckstrin homology domain containing A7): implicated, IMP (Plekha7<em4Mcwi>) PMID:25136115; IMP PMID:25136115

Further genes annotated to more specific terms (44):
Hspb1, Ppp3cb, Vldlr, Anlnl1, Mmp2, Agt, Pias1, Actr3, Actn1, Anln, Plce1, Plaur, Cmas, Lipc, Actn4, Tnfaip2, Trpc6, Actn3, Myo1e, LOC120093819, Nphs2, Pax2, Ccl3, Angpt2, Apol2,
Casp9, Tmem63c, Actn2, Vwf, Ppp3ca, Trim8, Cd2ap, Srgap1, Shh, Anxa5, Apol7al1, Apol9a, Nr3c1, Lpl, Myo9a, Hr, Rap1gap, Crb2, Apol7bl1
